Disease: immunodeficiency 90
Species: Rattus norvegicus
Database: Alliance of Genome Resources disease annotations
Description: A primary immunodeficiency disease that is characterized by infancy or early childhood with recurrent fevers and bacterial or viral infections associated with central nervous system symptoms, including irritability, drowsiness, variable seizures, and white matter abnormalities on brain imaging and that has material basis in homozygous or compound heterozygous mutation in the FADD gene on chromosome 11q13.
Identifier: DOID:0061060
Synonyms: FADD deficiency; FADD-RELATED CONDITION; FADD-RELATED IMMUNODEFICIENCY; IMD90; immunodeficiency 90 with encephalopathy, functional hyposplenia, and hepatic dysfunction; INFECTIONS, RECURRENT, ASSOCIATED WITH ENCEPHALOPATHY, HEPATIC DYSFUNCTION, AND CARDIOVASCULAR MALFORMATIONS
Parent terms: is a autosomal recessive disease; is a liver disease; is a primary immunodeficiency disease; is a Cardiovascular Abnormalities; is a brain disease
Evidence codes: IEA electronic annotation

Associated genes (1):
- Fadd (Fas associated via death domain): implicated via orthology, IEA based on FADD (Hsa)
